GOBP_T_CELL_APOPTOTIC_PROCESS
Mus musculus, MSigDB 2026.2.Mm, GO biological process

T cell apoptotic process

Exact source: GO:0070231

Members (66):
Ada Adam8 Akt1 Arg2 Bak1 Bax Bbc3 Bcl10 Bcl2l11 Blm Bmp4 Casp8 Ccl5 Cd27 Cd274 Cd47 Colgalt2 Cyrib Dffa Dnaja3 Dock8 Ebf4 Efna1 Fadd Fas
Fasl Gimap8 Gli3 Gpam Hif1a Ido1 Il2ra Il7r Jak3 Kdelr1 Lgals3 Lipa Lmbr1l Nfkbid Pdcd7 Perp Pip Pnp Prelid1 Prkcq Prkd2 Ptcra Rag1 Ripk1 Ripk3
Rorc Rps6 Serpinb9 Siglec1 Siva1 Slc46a2 St3gal1 Sval2 Tgfb2 Tnfrsf4 Tnfsf4 Trp53 Tsc22d3 Vhl Wnt5a Zc3h8
